depolarization
Homo sapiens, Harmonizome dataset Phosphosite Textmining Biological Term Annotations

Set type: biological term
Association: protein-biological term associations by occurrence of biological term in abstracts of publications describing phosphosite on protein
Measurement: association by text-mining

Genes (72):
- AKT1 (AKT serine/threonine kinase 1)
- APP (amyloid beta precursor protein)
- BAD (BCL2 associated agonist of cell death)
- BCL2 (BCL2 apoptosis regulator)
- BTG2 (BTG anti-proliferation factor 2)
- CACNA1B (calcium voltage-gated channel subunit alpha1 B)
- CACNA1C (calcium voltage-gated channel subunit alpha1 C)
- CACNA1D (calcium voltage-gated channel subunit alpha1 D)
- CAMK2A (calcium/calmodulin dependent protein kinase II alpha)
- CAMK2B (calcium/calmodulin dependent protein kinase II beta)
- CAMK2G (calcium/calmodulin dependent protein kinase II gamma)
- CAV1 (caveolin 1)
- CEBPB (CCAAT enhancer binding protein beta)
- CFL1 (cofilin 1)
- CHRNA7 (cholinergic receptor nicotinic alpha 7 subunit)
- CPEB1 (cytoplasmic polyadenylation element binding protein 1)
- CREB1 (cAMP responsive element binding protein 1)
- CREBBP (CREB binding lysine acetyltransferase)
- CTNNB1 (catenin beta 1)
- DNM1 (dynamin 1)
- DNM1L (dynamin 1L)
- DPYSL2 (dihydropyrimidinase like 2)
- EGFR (epidermal growth factor receptor)
- ELK1 (ETS transcription factor ELK1)
- ERBB2 (erb-b2 receptor tyrosine kinase 2)
- FOXO3 (forkhead box O3)
- FXYD1 (FXYD domain containing ion transport regulator 1)
- G6PD (glucose-6-phosphate dehydrogenase)
- GRIA1 (glutamate ionotropic receptor AMPA type subunit 1)
- GSK3A (glycogen synthase kinase 3 alpha)
- GSK3B (glycogen synthase kinase 3 beta)
- HNRNPL (heterogeneous nuclear ribonucleoprotein L)
- KCNA4 (potassium voltage-gated channel subfamily A member 4)
- KCNB1 (potassium voltage-gated channel subfamily B member 1)
- KCNK3 (potassium two pore domain channel subfamily K member 3)
- MAPK1 (mitogen-activated protein kinase 1)
- MAPK14 (mitogen-activated protein kinase 14)
- MAPK3 (mitogen-activated protein kinase 3)
- MAPT (microtubule associated protein tau)
- MEF2C (myocyte enhancer factor 2C)
- MSN (moesin)
- MYL12B (myosin light chain 12B)
- MYLK (myosin light chain kinase)
- NACC1 (nucleus accumbens associated 1)
- NFATC2 (nuclear factor of activated T cells 2)
- PINK1 (PTEN induced kinase 1)
- PPP1R12A (protein phosphatase 1 regulatory subunit 12A)
- PPP1R14A (protein phosphatase 1 regulatory inhibitor subunit 14A)
- PPP1R1A (protein phosphatase 1 regulatory inhibitor subunit 1A)
- PPP1R1B (protein phosphatase 1 regulatory inhibitor subunit 1B)
- PRKAA1 (protein kinase AMP-activated catalytic subunit alpha 1)
- PRKN (parkin RBR E3 ubiquitin protein ligase)
- PRPH (peripherin)
- PTK2 (protein tyrosine kinase 2)
- PTK2B (protein tyrosine kinase 2 beta)
- PXN (paxillin)
- RET (ret proto-oncogene)
- RIMS1 (regulating synaptic membrane exocytosis 1)
- RPS6KB1 (ribosomal protein S6 kinase B1)
- SCN2A (sodium voltage-gated channel alpha subunit 2)
- SNAP25 (synaptosome associated protein 25)
- SRC (SRC proto-oncogene, non-receptor tyrosine kinase)
- STXBP1 (syntaxin binding protein 1)
- SYN1 (synapsin I)
- SYT1 (synaptotagmin 1)
- SYT4 (synaptotagmin 4)
- TH (tyrosine hydroxylase)
- TP53 (tumor protein p53)
- TRPC6 (transient receptor potential cation channel subfamily C member 6)
- TRPV1 (transient receptor potential cation channel subfamily V member 1)
- TUBGCP6 (tubulin gamma complex component 6)
- VAMP7 (vesicle associated membrane protein 7)
